Organism: Homo sapiens
Source: Harmonizome dataset CCLE Cell Line Gene Expression Profiles
Set type: cell line
Association: gene-cell line associations by differential expression of gene across cell lines
Measurement: gene expression by microarray

High expression (225):
LOC100130452, VMA21, MTCP1, CCNQ, GDA, LOC100505570, KIF20B, VBP1, BRCC3, CETN2, MECP2, NSDHL, JRKL, SLC10A3, RHOBTB3, WNT11, PCBD2, ZXDA, ZNF485, SPMIP5, TMEM185A, SLC1A3, ZXDB, RPL10, TMEM187,
HMMR, GAN, H1-8, FAF2, LOC100506368, LINC00304, SBSPON, BCAP31, MSH3, C2orf69, DSPP, SPATA16, IRS1, PSORS1C2, ARHGAP12, SPAG8, CDC23, APRG1, UBL4A, IDS, CNOT6, F8, NAA10, BOD1L2, DDHD2,
F13B, PATE1, KRT23, LOC100506790, APOL5, LINC00314, STYX, MED7, WDR31, C5orf63, HMGB3, NSUN7, RAPGEF6, NDNF, BAG4, LSM1, LOC100507419, LAGE3, TTLL13, LOC100289230, EMD, KRTAP3-1, ZMYM1, SSR4, BMPR2,
KDM3B, SLC20A2, TUG1, C1QC, FAM50A, WFDC10A, CYB5B, RRN3, SAV1, ZNF185, MAT2B, MYH6, STOX1, SCNN1A, PCARE, CD2AP, FCN2, DKC1, LRTM2, USP26, CARNS1, NXF5, LOC100506272, R3HDM2, IGHV3-9,
MYF6, FGF19, SMNDC1, IQCF2, PPFIBP1, PRRC1, TMEM123, ARL6IP1, CEP43, TSPEAR-AS2, PRB3, LOC100507384, NUP62CL, CHCT1, PTGR2, ABLIM1, ZNF354A, PARG, TMEM184C, LOC93622, SCT, TTC23L, OOEP, RNLS, LINC01549,
LRRC1, PDP1, MMP7, IGHV2-5, KIAA1671, WDR11, CEP83, DNASE1L1, DDX60L, POU3F4, ENPP7, RFPL2, LPAL2, SLC7A7, LOC100288123, CASP7, RBMY3AP, GOT1L1, IL18, SELE, SERINC5, MNS1, EIF2AK2, ARMC2, LOC284788,
TMEM51-AS1, FOXK1, SNORD8, MED29, RTL10, WDR36, LOC100507654, ARAP2, GABRA3, MSX1, KRT36, PCDHA2, CLK4, CRYGC, RAD50, PWWP2A, LOC145783, UBE4A, HAMP, REEP3, LINC00410, DDX60, RPS6KA5, CCDC83, EDAR,
ADAMTS9-AS2, TMED7, CMC4, C9orf57, PPP2CA, ATP7A, FGF22, LCOR, SHROOM3, MB21D2, POU2F3, FAM238C, LINC00184, GARIN4, PPA1, PASD1, LILRB3, KLHL10, PRAP1, PANK1, LOC284379, SACK1H, MGC45800, LILRA4, COL9A3,
ALPG, RAD54B, CCL27, ANKRD31, PPP1R3A, OIP5, SNRPD3, GREP1, ZFP62, HPGD, NCKAP1, LOC100506999, ATXN3, C1QTNF9, ERO1A, CSNK1G3, IL22RA1, MATN1, IFNE, PHAX, PCGF5, IGLV3-19, KLK3, ARHGEF37, PAQR8

Low expression (403):
VAMP7, MRPL34, SIRT2, DACT3, SNRPC, ZMAT5, ELOF1, ECSIT, FBXO7, DDA1, ARMC6, PIK3R2, FXR2, NDUFB7, LMF2, IPO13, SGSM3, TXN2, BPIFB4, APLN, FAM32A, MRPS21, HDHD5-AS1, PIN1, RTEL1,
ZNF480, ZNF343, EXTL3, BABAM1, KTI12, AP1M1, BET1L, CLCA3P, RNF167, IGFALS, ZSCAN10, MAPK14, KHDC3L, SNHG32, DNAJB1, C6orf89, NDUFA13, SMO, GTF2F1, SLC13A2, RIC8A, RIN1, TMUB1, SIRT3, ACTB,
TMEM167B, NR1H2, MPDU1, IL34, TYK2, RANBP3, RXRB, OSCAR, DAXX, EPO, PYGB, TOM1, CAB39L, PLPPR2, AFG1L, C11orf58, TAMALIN, FBXL12, KLC2, NACC1, SERPINB11, CYB5R3, RPL15, CLPP, AGR3,
EEF2, VSTM2L, GTPBP1, PITX3, YJU2, SARS1, DMPK, MAP2K2, KXD1, EIF5A, SUPT4H1, PHF1, SLC9A5, CIMAP1B, RNF123, XRN2, OTX2, HNRNPCL1, PI16, SSBP4, CC2D1B, NAA20, GSX2, PI4KB, ATP13A1,
PET100, ASCC2, NDUFAF5, TFIP11, RNF126, SMIM26, MLLT1, SNAPC2, DKKL1, PCSK4, GCAT, UPF1, NFKBIL1, RADIL, COX7A2, ETV2, RAF1, SGTA, UBXN6, ABCB8, SH3BP5, AKAP8L, MTMR14, TFPT, LOC100507634,
RTL8C, POLDIP3, SIRT6, CNIH2, MRPL37, GTF3A, CHFR, CHCHD2, SNX17, ANKRD54, MBD3, OSTM1, NXPE3, HSF1, BRF2, KLF16, ADAT3, CYMP, ELL, AKAP8, WDR46, ITPA, QTRT1, PIP5K1A, SLC39A3,
IP6K1, REXO1, SPPL2B, B3GNT6, SPAG7, LEMD2, IYD, STARD3, LRRC46, PIAS4, KCTD20, ATG4A, ZFAND3, NAA38, SIN3B, YIPF1, ARPC4, LOC285889, DOHH, DVL2, TUB, SSTR2, ZNF446, AKIRIN2, ADGRL4,
CHRNB1, TBC1D22A, RANGAP1, MED9, SLC38A12, VARS1, GLUD2, MMP25, TLE5, RPF1, BRD4, MVB12A, HTN3, RPS4Y1, ARID5A, DXO, UBA52, JAGN1, SERGEF, TUSC2, MON1A, MCOLN1, FKBP8, RAD54L2, TCEA2,
SNORA68, IL17RE, RBBP9, PSKH1, IL22RA2, CLK3, TOP3A, PTCRA, RMC1, INTS9, ATP6V1E1, ARR3, TNFRSF13B, DDX49, CCDC124, ZSCAN25, CAMK2N2, TMEM115, C16orf86, ZNF551, TRMU, CDC37, MKRN2, GPR162, FASTKD5,
NME6, TSSC4, CRTC2, CUTA, BRD2, ATXN10, DYDC2, GGT7, THOP1, BAP1, ELAVL1, SLC22A31, NSFL1C, UQCR10, YIPF2, CARMN, ZBTB47, SBNO2, C1orf52, COQ8B, PCDHGA11, VPS16, ANGPTL6, AP1B1, ZNF865,
IGHM, PRKY, PDSS2, H2AC4, SULT1E1, TSPAN32, SRMS, TTLL11, PPT2, CYB5R1, GNLY, MAL, MIEF1, WIZ, TSG101, TRAPPC5, LOC100130950, ATF6B, LRIF1, RING1, OAZ1, GPR108, TWF2, POMT2, LRRC41,
PLA2G6, ZNF76, RAB35, PHF23, GSK3A, RBM15B, CELF3, FUT7, LAMTOR5, GRIP2, TRPC4AP, ELOVL2, DR1, LONP1, ST3GAL3, NOP56, HACL1, DDRGK1, LTAP1, MVD, ERVV-1, EMC6, XPO6, MYBPC2, MKKS,
ZBBX, HNRNPU, SNRNP70, MYDGF, SLC25A6, CPXM1, KMT5C, APCDD1L, VSIG1, GLO1, IGSF8, LSM7, ARHGAP33, MAF1, PGM5, PLEKHJ1, EHMT2, MSH4, INPP5K, DBNL, RELT, CAPN9, HSD17B1, MED16, EIF3L,
CRX, SAT2, SMCR8, ZNF219, SAP18, GNAT2, ANKS1B, INKA1, FREM1, LSM4, ATG4D, URM1, IDH3B, HSPA5, NUDT18, PCIF1, PSMA5, CSNK1E, ZNF317, FIZ1, SCUBE3, ELMOD3, L3MBTL2, MAVS, TMEM205,
TMEM43, UQCC2, SHC2, WDR47, CSNK1G2, ADAMTSL2, TBL1Y, CDS2, PLPBP, LOC400655, KCNA2, GLI4, ZBTB22, PSMD6, TRPC7, CSDE1, SETD5, CHMP1B, ENDOV, SYMPK, ZNF134, PDE2A, DPP9, ATXN2L, HDGFL2,
AGPAT1, B4GALT2, RAB1B, NAPB, GPR137, HOXD11, TIGD7, SLC1A2, SLIRP-OT1, CCDC12, FEV, PRKACB, CTNS, INTS6-AS1, NPFF, PGPEP1, MPPE1, EIF1, NRBP1, FGB, ZP4, CZIB, CLN5, MVK, ELOVL5,
TLR10, ZNF561, IGHMBP2

Set: SW837
